Organism: Canis lupus familiaris
Source: Gene Ontology annotations
Aspect: molecular function
Evidence codes: IEA electronic annotation

Genes annotated directly (1):
- SLC25A20 (solute carrier family 25 member 20): enables, IEA

GO term: O-acyl-L-carnitine transmembrane transporter activity
Enables the transfer of O-acyl-L-carnitine from one side of a membrane to the other. O-acyl-L-carnitine is the condensation product of a carboxylic acid and carnitine and is the transport form for a fatty acid crossing the mitochondrial membrane.
Identifier: GO:0015227
Parent terms: is a quaternary ammonium group transmembrane transporter activity
